Disease: dilated cardiomyopathy 2F
Species: Rattus norvegicus
Database: Alliance of Genome Resources disease annotations
Description: A dilated cardiomyopathy that is characterized by refractory ventricular arrhythmias and severe heart failure and that has material basis in homozygous mutation in the BAG5 gene on chromosome 14q32.
Identifier: DOID:0081162
Synonyms: CMD2F
Parent terms: is a autosomal recessive disease; is a dilated cardiomyopathy
Evidence codes: IEA electronic annotation

Associated genes (1):
- Bag5 (BAG cochaperone 5): implicated via orthology, IEA based on BAG5 (Hsa), Bag5 (Mmu)
